DDN-AS1
Homo sapiens, Enrichr library lncHUB lncRNA Co-Expression

Set type: genes whose expression correlates most with the named gene across public RNA-seq samples
Resource: https://amp.pharm.mssm.edu/lnchub/

Genes (100):
NDUFAF8, TIMM13, SAMD11, NPIPA7, TRMT1, DPH7, RPL18, DGUOK, PAM16, FDX2, MRPL41, NPIPA8, BLOC1S1, YJU2, SNRPF, PPP1R35, EMC9, SNRPA, ARL6IP4, TRIM39-RPP21, RPL35, ANTKMT, C19orf73, SUGP1, CLASRP,
SIRT6, MYG1, MZT2B, POLR2J, SETD6, PUS1, DMAP1, PQBP1, SNRNP35, METTL26, QTGAL, SGF29, LSMEM2, NDUFB8, LIN7B, PPCDC, MYL5, THAP3, KLHDC4, NR2C2AP, P2RY11, MZT2A, NOC4L, B3GNT4, PTGES3L-AARSD1,
AAAS, PRR22, MRPL55, DNLZ, RNF25, MAP2K2, LSM7, PGP, RP9, ATP5ME, CDC34, POP5, UBE2M, MRPL23, ATP5F1D, COMMD4, PFDN6, PAXX, CCDC12, RPL36A, BRICD5, PMFBP1, RPL36, WASHC1, DDX51,
FBXL15, RPL38, NPIPA2, NDUFA3, AARSD1, SLIRP, EXOSC1, PET100, NDUFB1, TRIR, SURF2, ELOB, PNKP, GADD45GIP1, FSCN3, PDZD7, AURKAIP1, FAM174C, RAD9A, RPP21, LIN37, SSNA1, LENG1, EDF1, REX1BD
